Organism: Schizosaccharomyces pombe
Source: PomBase single-locus phenotype annotations

Genes whose perturbation gives this phenotype (1):
- chp1 (heterochromatin (HP1) family chromodomain protein Chp1): chp1-E55S (amino_acid_mutation, Not assayed or wild type, Co-immunoprecipitation experiment) PMID:22727667; chp1-V24R (amino_acid_mutation, Not assayed or wild type, Other) PMID:19362535; chp1-W44A (amino_acid_mutation, Not assayed or wild type, Co-immunoprecipitation experiment) PMID:22727667; 1 more

Phenotype: abolished histone H3K9me binding
A molecular function phenotype in which the binding of a protein to histone H3 methylated on the lysine at position 9 does not occur.
Identifier: FYPO:0003431
Synonyms: abolished K9-methylated histone H3 binding; abolished protein-histone H3K9me interaction; histone H3K9me binding abolished
Parent terms: is a abolished histone H3 binding
